# PMC10011543-41419 2023 5707 MOESM4 ESM.xlsx-genes With Unique InDel-F5-Pneo-r CIC-2n H-R CIC

Organism: Homo sapiens
Source: Enrichr library Rummagene transcription factors
Set type: gene sets mined from supplementary tables of open-access papers
Resource: https://rummagene.com/

Genes (131):
SSC4D, POM121C, PLA2G4C, KIR2DL2, PPFIA2, CDC20B, KIR2DL3, LZTS2, SEC22C, TTC14, SULT1A4, YWHAE, RPS12, MSH3, PSPH, PLEKHM1, TINF2, ODF1, KIR2DL4, KIR3DL2, GRIP2, COX7A2, VIPAS39, KIR2DS5, CELF4,
LGALS9B, PCDH17, KIR3DL1, TTC39C, TMEM132D, MYOM2, DDHD1, GRAMD2B, BRAF, EXOC3L2, DSP, TRAPPC8, KIR2DS3, VPS8, KIR2DS1, RDX, TEX14, KLF7, FN1, SULT1A3, KIR2DL5A, TLK1, PCDH11Y, CD52, LGALS9,
LGALS9C, DNM3, DGLUCY, SGCG, KIR2DL1, CFAP221, ZNF23, DPYD, ARL5A, POM121B, ATG2B, KYAT1, EPSTI1, AKAP8L, ADAM2, RAF1, MAN2A2, POM121, GATA1, ANGEL2, RTKN2, SERF1A, LRRFIP2, LRCOL1, KDM4C,
TMEM191B, ADGRE2, TBX15, FLT1, TTN, PCDH11X, LBR, KIR2DP1, GTF2A1, KIR3DP1, JAKMIP3, TMEM191C, DAGLB, MTHFSD, HSPBP1, KIR2DL5B, GOLIM4, MN1, FRG1, SSMEM1, VSX2, SEC63, ZNF280C, VSX1, COX7A2P2,
TDRD12, TMOD3, MUC4, PLB1, TPP1, ZNF277, MED14, MTFMT, SERPINE1, PADI6, KIR3DL3, KIR2DS4, USH2A, G3BP1, SULT1A1, POLR2A, SSUH2, KIR3DS1, DNAAF5, UCHL3, SULT1A2, RORC, SERF1B, MAP7, KIR2DS2,
INSIG2, C1QBP, MTCL2, NCKAP5, RPS6KA5, ADGRE5

Study: PMC10011543
